GOBP_TYPE_I_HYPERSENSITIVITY
Mus musculus, MSigDB 2026.2.Mm, GO biological process

type I hypersensitivity

Exact source: GO:0016068

Members (9):
- Fcer1g (Fc receptor, IgE, high affinity I, gamma polypeptide)
- Fcgr3 (Fc receptor, IgG, low affinity III)
- Ighg2b (immunoglobulin heavy constant gamma 2B)
- Btk (Bruton agammaglobulinemia tyrosine kinase)
- Ighe (Immunoglobulin heavy constant epsilon)
- Ighg2c (immunoglobulin heavy constant gamma 2C)
- Ighg1 (immunoglobulin heavy constant gamma 1 (G1m marker))
- Fcgr2b (Fc receptor, IgG, low affinity IIb)
- Fcer1a (Fc receptor, IgE, high affinity I, alpha polypeptide)
